Organism: Homo sapiens
Source: ChEA3 tissue library, endocrine glands
Content: genes co-expressed with the factor in samples of this tissue

Co-expressed genes (300):
STAM2, SOCS6, RLIG1, NECAP1, MTX3, VAMP3, MARS2, KIF15, ENTPD7, TBK1, MINPP1, UBA2, RPE, DESI2, PPP1CC, RHOT1, RBM27, PRP4K, TNPO1, ASNSD1, PANK3, BPNT2, CDC23, RPRD1B, FASTKD2,
ARCN1, FAF2, SLC36A4, TRIM37, PPP3R1, C5orf22, DNAJC25-GNG10, ATF2, MTMR2, AGFG1, ZBTB6, COIL, JADE3, SEC24A, SCYL2, ZSCAN9, NSMAF, MED1, UBR7, RBM12, NONO, CTB-75G16.1, ZBED4, GOLPH3, PGM3,
BARD1, BCL2L13, CLTC, RFX7, GBE1, ATG3, KPNA3, AFG2B, DNAJC25, ETF1, BZW1, PDXP, GOLT1B, CCNT1, CPSF6, ZBTB9, CLCN5, TOPBP1, ACSL4, TTI1, TMED7, GEN1, NOP9, TAF4, TXLNG,
XRN2, ZFP91, RP11-474D14.2, PTBP3, FHOD3, HEATR1, RAB22A, KCTD7, URB2, HNRNPK, POLR2B, ZNF138, SURF4, SLC39A9, STT3B, RP11-529K1.3, GNA13, AP1AR, CLINT1, PIK3CA, OPA1, PWWP2A, MAPK6, UBE2G1, RP3-468K18.6,
RBFOX2, GFM2, CLDND1, ARL6IP1, UHMK1, CKAP5, CHIC1, RPS6KC1, NDC1, WAPL, WDCP, OSBPL8, PDP1, TAF4B, TRIM62, ARPP19, CENPW, UTP18, MKRN2, NRAS, ZFR, FANCB, UBQLN1, RP11-83J16.3, EXOC8,
LMAN1, DDX20, FXR1, FAM168B, LRRC59, LRPPRC, NEK7, OSBP, CDC25C, LTN1, BUD13, FHIP2A, PRDM10, PHB1P9, VPS35, USP24, C5orf24, PLEKHA8, MMGT1, ZNF484, IPO7, FASTKD5, PTAR1, TRMT11, SLK,
FEM1B, CRK, VDAC1, OXSR1, KIF21A, MFAP3, SP1, UBTD2, ABHD17B, MAK16, MOB1A, RPL23AP64, SRSF1, BLZF1, GNG12, CLIC4, IPO11, EEF1A1P26, ZBTB21, SEC61A2, FAM199X, ZNF202, CKAP2L, RLIM, UBE4A,
SRP54, FOXJ3, MORF4L2, OTUD3, DHX15, XPO4, TMED5, RRN3, GNRH1, CCDC93, ZKSCAN8, RAD23B, USP32, SLC30A1, ZNF281, QSER1, TRUB1, ANKRD50, CUL4B, OPN3, BTBD1, DNAJC8, CEP85, RAB35, MID1IP1,
ANKMY2, PANX1, ZBTB26, SGPP1, CAMSAP2, KLHL28, DHX37, AIDA, PURB, MRPS35, SPIRE1, TAB2, UBA6, SNRNP40, KLHL20, PLK4, DZIP1L, QKI, EIF2A, ZXDB, NUP98, GLI3, CUL2, POLQ, GPR75-ASB3,
RAP2A, FEM1C, NUFIP2, CELF1, DIP2B, USP42, TMEM183A, C18orf54, SMIM13, WDR43, SASS6, PIGK, AC002543.2, DIS3, WDR4, USPL1, ANKRD17, ERGIC2, ERBIN, AREL1, VEZF1, FANCM, CDCA2, MIS18BP1, DDX21,
DCPH1, PICALM, XPO1, CHD8, IMPA1, TOR1B, FBXO28, MCU, ADAM17, ZMYM1, ATE1, LIN7C, SPCS3, REST, LUZP1, MANEA, GSDME, LRRC47, BICD2, MAPRE1, LRRC40, XRCC4, ABHD2, DDX18P1, CCNB2,
PAPOLA, LRRC8D, GFPT2, PRORP, UBFD1, SLAIN2, UTP20, ZBTB10, DLGAP5, RP11-544O24.2, TATDN2P2, HNRNPR, NSA2, CYP2U1, HNRNPA1P49, CDCA8, ZBTB34, SLC35D1, GNG13, LGR4, YWHAQ, SEL1L, GORAB, TPST1, AC243687.1

Transcription factor: GZF1 (GDNF inducible zinc finger protein 1)
